Organism: Candida parapsilosis CDC317
Source: Gene Ontology annotations
Aspect: molecular function
Evidence codes: IEA electronic annotation

Genes annotated directly (1):
- ASC1 (40S ribosomal protein RACK1): enables, IEA

GO term: translation regulator activity
Any molecular function involved in the regulation of initiation, activation, perpetuation, repression or termination of polypeptide synthesis at the ribosome.
Identifier: GO:0045182
Parent terms: is a molecular_function
